Organism: Homo sapiens
Source: Gene Ontology annotations
Aspect: cellular component
Evidence codes: IBA biological aspect of ancestor; IDA direct assay; IEA electronic annotation

Genes annotated directly (4):
- MYH9: part of, IDA PMID:24072716; IBA; IEA
- LIMCH1 (LIM and calponin homology domains 1): colocalizes with, IDA PMID:28228547
- MYH10: part of, IDA PMID:24072716; IBA; IEA
- MYH14: part of, IDA PMID:24072716; IBA; IEA

Genes annotated directly: part of, IBA (16):
MYH11, MYH13, MYH15, MYH3, MYH4, MYH6, MYH7B, MYH8, MYL1, MYL12A, MYL3, MYL4, MYL6, MYL6B, MYO18A, MYO18B

Genes annotated directly: part of, IBA; IEA (5):
MYH2, MYH7, MYL12B, MYH1, MYL9

Further genes annotated to more specific terms (3):
- MYL2
- MYL11
- MYL5

GO term: myosin II complex
A myosin complex containing two class II myosin heavy chains, two myosin essential light chains and two myosin regulatory light chains. Also known as classical myosin or conventional myosin, the myosin II class includes the major muscle myosin of vertebrate and invertebrate muscle, and is characterized by alpha-helical coiled coil tails that self assemble to form a variety of filament structures.
Identifier: GO:0016460
Parent terms: is a myosin complex
Child terms with annotated genes: muscle myosin complex (16)
